positive regulation of signaling
Mus musculus, Gene Ontology annotations

Any process that activates, maintains or increases the frequency, rate or extent of a signaling process.

Identifier: GO:0023056
Synonyms: positive regulation of signalling process
Parent terms: is a regulation of signaling; is a positive regulation of biological process
Regulates: positively regulates signaling
Child terms with annotated genes: positive regulation of receptor recycling (17); positive regulation of signal transduction (1827); positive regulation of hormone secretion (200); positive regulation of synaptic transmission (317); positive regulation of Wnt protein secretion (5)
Aspect: biological process
Further genes annotated only to more specific terms: 2167
Evidence codes: IEA electronic annotation; ISO sequence orthology

Genes annotated directly (1):
- Ager (advanced glycosylation end product-specific receptor): acts upstream of or within, ISO

Genes annotated directly: involved in, IEA (11):
Bmp6, Erbb4, Fgfr1, Fgfr2, Fgfr3, Fgfr4, Htr6, Prkd1, Prkd2, Rims1, Rims2
